HCC4006
Homo sapiens, Enrichr library ARCHS4 Cell-lines

Set type: genes most highly and specifically expressed in a cell line or tissue across uniformly processed public RNA-seq samples
Resource: http://amp.pharm.mssm.edu/archs4

Genes (2395):
FCF1 HSPA8P5 NHP2P2 OR52N2 NEK2P4 KRT8P9 MCUB MUC4 KRT85 BRINP1 HNRNPA1P63 CCM2 PCDHA13 PTGES3P1 ALG1L1P GNA15 ALOX5 BIK BAK1 GUCY2D HHAT LDHAP4 SH2D1B LETM1P2 POTEJ
CREB3L1 RALA LRR1 MAP2 RAB22A GPC1 PCDHB10 CDC42P6 FAM86FP NTAN1P2 KLHL38 ATP5F1CP1 ARSD PRR5L DUX4L34 CST6 PTPN21 CPNE4 PCDHAC2 TST MAP10 RBMS2 SNX25P1 PCDHA8 INPP4B
RPL5P9 SLC37A2 TFAP2C SACK1E SLFN5 GOLGA6D RPL6P25 HNRNPA1P67 EIF2S2P4 KRT8 SOX21 ERLN PPIC GSPT2 HOXD11 FNDC11 ANOS1 G0S2 P4HA2 TUBB VWA1 SPMAP2 HTR1D MBP GAPDHP31
WDR1 HOXD10 NTF3 PSMB8 PTGS2 MYH15 MUC21 NT5C3AP1 HCLS1 PPP2R2C TMPRSS7 CATSPER1 KRT8P13 OLFM1 CEACAM5 SLC49A3 VAMP8 CTF1 SEMA5B MUC22 PCNAP4 KDR RPS15AP1 PLXNA4 SYNPO
CAB39 RPL37P6 ST20-MTHFS ELAVL2 GLOD5 RPS27P15 DAAM1 RBP7 KHDC1L KRT81 PRSS21 CAT LAD1 STK32A PCDHGC3 NHS MYL2 GPR39 YWHAZP6 EBI3 TUBA4B ANP32AP1 CTSS PSMA2P3 RPL30P4
DCDC2C CLDN7 DUX4L27 CTAGE11P HS3ST6 SPATA20P1 LMCD1 BARX1 MAMDC2 TGFA BST1 NEURL3 BMS1P15 AMPD3 NGEF IRX1 DENND2A NECAP2 ENPP5 RPL23AP97 IL37 OR1F2P NTRK2 PRELID1P1 B3GALT4
ANXA2P1 PSMA2P2 PML COL4A2 BMPER NCF1C ITGA3 ZNF135 MARCHF4 TMEM255A CASP4 RAB34 ADAM8 KY CASP5 OR1F1 NDUFS4 PCDHA1 EMB CLIC3 PPIAP6 RPL23AP48 ENO1P1 CREB3 RIPK4
CXCL16 SKP1P1 EIF6 EIF4BP9 CRYBG2 PRUNE1P1 TICAM2 LDAF1 PALS1 RPL36AP45 ZSCAN31 NACA3P SLC67A1 NIFKP3 LTBP2 RPS23P9 TUBB8 TBC1D2 COL8A2 SPRR2A UNC5A SSR2 PCDH1 KLK10 RALB
FEM1AP2 IDO1 QSOX1 MBOAT2 GALNT14 ADGRG1 CAMK2N2 NEK11 PCDHB11 COMMD9 RAB38 INSYN2B PADI1 SUSD6 ANKRD65 HS6ST2 THBS1 HSD17B14 MESP2 ABTB2 DTX3L SLCO3A1 MBOAT7 HMCN2 CYCSP25
SBK3 KRT86 ADGRF5 HNRNPA3P1 DHDH CCDC184 ARHGAP31 MGARP EEF1A1P8 CD59 RPL41P2 KRT8P30 RPL7L1P1 EIF3FP1 ACTG1 RPL5P29 SPRR2F FOXE1 KRT18P3 LRCOL1 FAAH2 IFIT1 FSTL3 KRT18P55 ST6GALNAC5
AP1M2 DNAJC19P9 GPRC5A TRPV5 ALPG RAET1G RPS19P1 ARMCX7P PCED1B MSRB1 HSP90AB2P DLL1 SLCO2A1 RPS24P18 ZNF365 PSMC1P10 FTH1P7 TNS4 MIEF2 S100A13 IKZF2 PCDHB2 URGCP-MRPS24 MTATP6P16 PPIAP23
CALY TWF1P1 HPGD PTENP1 RBM3 HNRNPA1P44 RLN3 GRAMD2A RPS15P5 SMIM14 BEX2 THAP12P1 HAPLN3 NR2E1 MMP28 PSMC1P1 NDRG4 BORCS6 RIPK3 EDNRA ANKRD34B ATP5MC2P4 HSPA9P1 CYMP CYP2E1
SLC28A3 KRT8P51 TNFRSF18 NXPH2 KRT8P32 CLPSL2 SORCS3 HSPE1P3 MAGEA12 KLHL5 CCNP CALB2 STYK1 CCDC185 SGMS2 SNX19P2 NFKBIE GBP1 HERC6 GRM5 KCNK12 PTGFR DHRS7 KRT8P2 GALC
CACNG4 MAOB FAM25G PGAP3 LDHAP1 ITGAM CCDC22 ABHD2 SQSTM1 GCNT3 TRAF6P1 HLA-B TAS2R2 HOXD8 IGKV1OR2-108 LIPM YWHAZP5 PRAF2 MKRN4P SPINT2 HAS3 OR7E102P RAC1 CWH43 RBMXP2
TMPRSS11E KLK5 SDR16C5 GSG1L2 NYNRIN KRT18P21 ITIH6 OR7E7P CSPG4P13 ARHGDIB ALDH3B1 SFTPD RHCG GOT2P3 SH3KBP1 FLII ZSCAN1 TJP2 FAHD2P1 NRP1 PID1 MYBPH ZNF488 FUT8 HOXD9
RTP4 TRIM60P14 SCG5 SLC1A7 GSTM2P1 PDGFB TNFSF12 NECTIN4 GATA5 SERPINE1 ITGB3 IFNWP19 CNN2P4 VSIR PCDHB13 RPS4XP11 FJX1 YWHAZP8 RNF223 FTLP14 STOML1 FUT2 SLC6A17 BMAL2 ALDOAP2
ARL2BPP4 LHCGR PTMAP8 PPIAP3 PTK6 S100A16 SH3RF2 GPC6 SLC25A5P2 STOML3 BTNL10P RAD23BP1 RPL12P14 RPL24P2 CDH5 RIGI FBXO32 FZD2 DUOXA1 PRSS36 SNRPEP4 RPL29P19 JPH2 CD44 SNCB
PCMTD1P7 LGALS9C CDC20P1 HOXD1 CD2BP2 RPS4XP22 PHB1P20 FAM177B TP53 KRT8P48 DOK7 NT5E LGR5 PLEKHG4B SDCBPP3 CGN IL1RAPL1 HOXD4 EIF4A1P2 ARL14 ISG15 KRT8P35 TCN1 HPSE SERPINB3
MFAP2 FAM91A3P TMEM9B SYNJ2 UPK2 UBE2L6 FKBP4P2 SLAMF6P1 ADH1C TRIP4 LKAAEAR1 ANXA8 SCRN1 MYL12BP2 LEMD1 KRT19 FADS2B EEF1A1P6 MAOA RPL23AP83 GRK6P1 TMEM127 KRT8P40 GPRIN2 EN1
KRT18P38 PARP9 GPAA1P2 RPL7P11 RASD2 COBL RAB43P1 SLC25A5P3 GOLGA2P8 FSTL1 H3P16 SOWAHD PTPRT CLDN9 GPC4 APOBEC1 MB21D2 LRATD1 DMRT2 ERP29P1 PNPLA5 PPP2R3A NEURL1B ANXA2P2 SHROOM3
PRKAR1B CLIC6 LRRC8A ENPEP TNFSF12-TNFSF13 HSPB1P1 MT3 NFE2L3 INHBB TRIM61 NUDCD3 CD177 MVP LOXL2 NKX2-8 PURB ZNF880 TPRKBP1 ISCA2 CCRL2 ANTXRL SPNS2 MEAK7 TMEM156 P3H2
TRIM16L HMGN2P8 RHOD UQCRFS1P1 RNF148 NR3C2 PHLDB2 STS EPHB2 TAGLN2 RAC1P3 CIART EDIL3 RPL23AP96 NLRP2B MAJIN ADPRH LRRC4 LYPD3 HSP90AA2P PKMP1 RAC2 KLRG2 EMP1 GJB4
SUSD4 TPBG TEX36 TMEM200C FMN1 SYT17 ALDH3A1 PCDHB8 MAB21L4 BCL10 AJUBA PTAFR B3GNT3 RPL30P5 LOC102724560 ARL14EPL PRUNE2 ACTBP12 TOR4A RTL5 PGAM2 ANXA2 KLHL34 PCDHB14 TSPAN15
EZR PPIAP33 KRT8P44 TSPAN13 NAALADL2 AGT VOPP1 ERO1A PLEKHA3P1 TYMP STEAP4 ARHGEF34P SKAP1 MRGPRX2 MITF RIN3 GPX3 MPZL2 NMI CAPN13 LGALS3 FKBP1C MTCO2P22 CHIC1 ZSCAN18
MPDU1 RPS24P8 IL27RA RAB33A PCDHB9 CLLU1-AS1 MORF4 MYL6P3 RPL7AP4 QPCT SUCLA2P1 OOEP PARVA PCDH7 HSPB1P2 ZFYVE1 PPP1R14BP3 GPRC5C PDHX SLAMF7 GALNT18 CALCR LIMK1 FRMD6 TRHDE
COX6B2 ZBED2 VASN AHNAK2 ADAM12 EPS8L1 SPDEF FADD AGR2 TPI1P1 LOXL1 CRACDL BANK1 ACP5 UNC93A STK31 H2AJ CAPN9 POF1B IL20RA ANO1 FOXB1 KRT4 PPIAL4A PROC
SLC25A5 FSTL4 FAM86KP MCTS1 KRT18P68 EDN2 TNS3 DENND1C OPN3 CCNJL SFTA2 PLPP2 FOXL2 F2RL1 PCOTH TUBB3 TTC3P1 CYCSP39 PRPF6 PDLIM1 SLC35E1 CCDC120 TSSK1B LASP1 ABHD17AP6
ALG1L5P SYCE1L HCG4 DLX3 SFN PDE5A GAD1 FDPSP1 EEF1A2 PERM1 MTX1LP LAYN LIPH OXCT2P1 ABHD8 TGFB2 JUNB CDC50B ARHGAP20 ARB2BP NIPAL4 B3GNT5 KCTD8 KLHDC7B B3GNT9
SYNE4 CDH11 KL TPM3P8 ZBED1P1 VEGFC NKX1-2 SMIM43 BUB3P1 BATF RPL24P8 CCDC149 CD68 TMBIM1 DENND2D RPA3 NAGS TK1 GRAMD2B RNF121 MRPS10 IRAK3 FAM9A FOCAD ACTBP2
PRR15 IGFBP6 PIGUP1 ACTG1P14 CD274 SLC9A7P1 CATSPERT RPL12P38 ARHGAP42P2 SPRR1A MAL INTS6P1 GAPDHP72 CFAP58 RPL36AP21 HNRNPA1P33 GTF3AP1 CAPNS1 KRT8P19 PSMB10 SRP9P1 SPARC IL10RB NPM1P35 EFHC2
PSMC1P12 B4GALT1 SECTM1 PTCHD3P3 CALM2P4 OR51E1 ZFP3 PDLIM7 SMPDL3B C1orf116 GPSM3 HMGB1P10 XKRX ISG20 SHISA3 LHX1 VPS37B NT5C1B GRHL2 IGBP1P3 SLC25A43 EPHX4 GNRHR2P1 APIP PRSS3
KRT18P17 RPL15P20 EVA1A ESRP1 KRT8P10 TPT1P3 KIRREL3 EPN3 TMEM61 PGK2 RPL9P3 EEF1A1P9 HDAC1P1 TSPAN2 SLC52A3 CPPED1 RAMP1 ACTR3P2 ZNF229 CLDN4 HMGB1P20 PCDHGB1 VGLL3 PSME2P2 CARD11
IGBP1 RPS27P25 PCDHA11 KRT8P3 CCBE1 NID2 KISS1 SLC2A12 HMGN2P31 NXF3 LGALS9B TPT1P1 CAPRIN1 TMED10 TTC22 FSCN2 SLC35A2 CAVIN3 FAM25BP FOXS1 SYTL2 CDX2 GJB5 RNF224 DEFB103A
XAGE1B HNRNPA1P12 ULBP2 RPL12P15 MMP14 ANXA3 CINP RNF135 C1QTNF6 TMCC3 SLC6A3 F11R TCEAL8 BACE2 RHOC PSMD10 SPRR3 LRRC43 TNFRSF12A SYNGR3 RNLS KRT18P40 HMGN2P5 FAT2 RPL36AP40
KRCC1 HSD3B7 HHIPL1 INAVA MYOZ1 NPM1P29 MMP24 CTHRC1 RPS3AP33 NPBWR1 MYADM FUT6 MLPH USP11 SNRPFP1 CRLF2 TNFSF15 KRT18P39 FBN1 ERN2 HNRNPA1P27 HAUS6P3 HSPA8P4 KRT8P20 S100A3
NGF ARF4P1 CHADL RPL24P7 BTF3P10 PPIAL4D FAM131B CGB8 PRELID3BP3 LGI3 CTBP2P4 TGFBI PROKR2 ZG16B DOCK10 HDX CEACAM6 PDZK1IP1 DUSP23 RPL5P8 SERPINB4 DYNLRB2 APBB1IP RAET1L LDHAP5
ATP6V0A4 AOAH HNRNPKP1 LOC102723475 BICDL2 GOLM1 RPL36AP13 SPTSSB NOXO1 SYT1 TSPYL5 PANX1 TBX15 MUCL3 HOMER3 LFNG CD200R1 ALDH1A3 ATP5PBP3 ANKRD13A CACNG6 JCAD F8 WNT7A NYAP2
SOX30 ADRA2B B2M NDP LRP10 S100A5 KIRREL2 IL11 HMX2 DDX43 CCL28 IL7R MMP9 EGFR SPTLC1P1 BTF3P8 TAF9B TUBBP1 GAPDHP63 ZMYND12 KCNN4 TRIM55 FGF3 CYP24A1 PLAU
PLEKHG1 MFSD2B GAPDHP44 LOX ADGRF4 ACE2 ELF3 ASB9 PSEN1 SAMD9 AP4S1 GAPDHP65 SPINT1 DNAH2 ROR1 HEPHL1 LPAR1 RPS2P48 HLA-E DMRTA1 GAPDHP38 TPT1P14 SERPINB7 KLHDC7A PLAUR
PDCL3P5 LRRTM1 LENG9 PRSS22 HRCT1 ADRB2 SLC60A1 COL6A2 PKM MST1R DACT1 ACTBP7 PRSS30P TAX1BP3 SERPINA1 ATG4A ASS1P7 FRMPD3 EIF3IP1 PLA2G10 PHGR1 ADAP1 NHERF2 ACP7 CALM2P1
GAS6 OR2AF1P CCL26 RPS4XP6 MT1E PLPP4 TNFAIP2 SDC4 EI24P2 HMGN2P46 PROSER2 FAM32A SDCBP2 SYNGR2 OAS1 ATP8B1 EIF2B2 SELL SUPT16HP1 BFAR GNG13 KRT18P14 LTC4S OPHN1 FLRT3
TMEM45B TMEM270 PYCARD ARF6 HKDC1 ISLR RNFT1P3 EEF1A1P1 TMPRSS2 TRBC2 WWC1 AMTN SLFN13 CALML5 NKX2-1 SPIN4 SYT14 MFSD6 CTSZ ST14 KCNK15 MELTF ME3 ATP10A SLITRK6
C9 SUMF2 GJB6 IL13RA1 PRKCH TUFT1 TSPAN1 TRAPPC6A PDLIM4 TLR5 C2CD4D CDC42P3 BCL2L10 PCDHB18P GMFB TMEM86A WIF1 PLSCR1 GAPDHP1 ZPLD1 IGFBP3 SPOCK3 ZNF705EP HNRNPLP1 CDH1
UBE2A TPT1P9 COPZ2 ISY1-RAB43 MGAT5B DNAH5 TRADD ADAMTS15 ATOH8 CGB7 ABLIM3 BMP1 RPL21P131 MDFIC F8A1 BCL7C SLX1B S100A2 IGFBPL1 FAM50B SERPINH1P1 RORC TCN2 PLP2 GAPDHP69
NPY4R KRT32 PPIAP14 LRG1 BMP2 CD109 LDHAP3 TIMP2 PLEKHN1 KRT18P36 KRT18P11 HOXB6 GDPD3 EPHA4 GAPDHP41 MID2 PSMC1P4 CCDC33 TUBB8P10 ADGRF1 RPSAP14 GIPC1 PLIN3 RPL7AP11 LSR
RRAD MALL RTN4R CYP1A1 SMPD1 PLA2G3 RNF141 WNT9A KDF1 RPSAP74 KRT8P24 BNIP3P1 KRT34 EEF1GP2 RPL27AP8 MFSD6L NSUN7 SPINK1 EEF1B2P6 ABCA12 RPSAP53 HNRNPA1P38 FRG1EP TSPAN5 DRGX
GPX1P2 TNNI3 FA2H TXNP5 TM4SF18 NCF2 RPS4XP20 EEF1A1P7 PCDHB15 RHOQP2 LANCL2 DHRS12 CHL1 RPL36AP10 P2RY2 NMRK1 TP53I3 PARP1P1 CHURC1-FNTB FER1L6 SRPX2 ACTN1 TIMM10 CHST3 KRTAP4-1
CLCN1 ASIC2 MYOF DDIT4L ANXA11 COL22A1 GBP6 PRTFDC1 CD79A ASPHD1 TMEM125 HSP90AA6P KREMEN2 PPIAP9 SMC1B FTH1P23 DKK3 RBBP8NL NEFM RBAK-RBAKDN KCTD11 RPS2P32 CAPN8 TUBBP10 SLC35B2
GBP3 XDH PTPRR HLA-DMA TACR3 CGB5 ENG CST4 APOL3 DCBLD2 MICAL2 NUS1P2 GNG2 NPC2 BMERB1 ENTREP1 MGAT2 TGFB1I1 IGSF9 KCNH1 PRELID1P4 PXN CLDN1 ERAP2 CBR3
CFAP46 CXCL11 FBXO3 RBM47 VAMP5 CBLN1 BEX5 TMEM176B B3GNT8 CDC42EP3 HIGD1AP1 KRT80 MMP7 ADAMTS9 M1AP MRPL17 PSG1 PGK1 S100A6 PCDHGA10 GRIK2 MALRD1 PALLD ZMYND15 MEIS3P1
RTL1 TAGLN3 ALDH1B1 EPHX3 SEL1L NPNT IL20 FCRLB OR51E2 PLA2G4C TRAV19 DPP4 DPY19L1 FAM90A1 INF2 FCRL4 ARMCX1 IFIH1 CLDN23 PRSS29P SERP2 MMP2 ACTBP9 DAPP1 STK24P1
AMIGO2 THSD4 HOXC10 VNN2 PDE6D NPM1P23 C2CD4C LGMN BLVRA NAT2 ALOX5AP S1PR4 GPX7 PCDHGB4 CALM1P1 IFIT3 PLEKHS1 CDC42EP5 HNRNPA1P34 CGB2 TAPBPL FCN3 ACOT1 SH2D3A SFXN3
RPS26P34 FMO4 AKR1E2 RPS6KA4 MUC3A IFITM3 ACTG1P21 ADORA1 TMEM51 SHISA4 MDFI MRPL30P1 PQBP1 PCSK1N KRT8P38 TNNT1 BMF CCT6P2 STAC RPS6P12 BASP1 TEF TMEM40 CPZ LIPK
PLGRKT ADGRF5P1 CRHR1 CDA DGKZP1 KRT8P7 HSPA6 FDPSP5 KRT7 THEMIS GOLM2P1 PSMC1P11 HLA-DRB4 PAPSS2 RNF212 CMPK2 SUSD5 SNAI2 VLDLR IFIT2 VWA2 LY75-CD302 A4GALT PCDHA10 ACTRT3
PTPRE COX8C KRT8P22 HENMT1 EIF2S1 TRIM6-TRIM34 ATP9A EIF3LP3 BSPRY TCP11L1 GALE ACTBP14 SLC9A9 DLX5 SEC14L2 SEMA3A CTSE PGM2L1 CDS1 CTAGE8 PTBP1P OR7E91P CAMK1G TMC4 ACSM5
KRT19P2 ADIRF GSTZ1 PALM2AKAP2 BIRC3 RPL36AL TRPV4 PHB1P3 FTH1P11 GPRC5B DDX60 EEF1DP1 RASGRF1 PPP1R14BP2 SOWAHB ELFN2 CYCSP45 TOX CORO1A TPT1P6 SLC5A1 LACTB UBE2QL1 TNK1 BZW1
SYNJ2BP-COX16 NKX6-1 CLDN3 MYO5B IPO7P2 FZD10 NT5C2 IL9RP4 YWHAZP3 GAPDHP46 CST2 MYH16 HAND1 UBTD1 ENTR1P1 CALHM2 KRT18P29 MOCS1P1 TMC5 PGA3 ARL4AP2 UBE2CP4 ZNF560 TMOD3 YWHAEP7
ANP32D CYTH4 GAPDHP40 GPR27 LDHAP7 CBX1P1 FAM47E-STBD1 SAA1 FOXA3 PIK3IP1 STX4 ZNF467 KRT19P3 HMGA1P8 NCF4 VSTM5 OVOL2 RPS9 RLN2 PCDHGA3 BTF3P4 ALDH7A1P1 PDE1C ORAI3 KLHDC9
YKT6 CBX3P9 PSG6 NMNAT2 TCEAL5 TMSB4X ANKRD2 TPM1 KRT18P25 PCDHGB2 KRT18P34 ACTG1P19 IMPDH1P11 APOL6 FSTL5 KCNF1 JPT1 CLTRN TIMCCP1 PLEKHG7 RPL31P33 YIPF5 DUSP5P2 BTF3P5 CRISPLD2
SDC1 EFNB3 MUC20P1 TGFBR3L ERP27 KRT18P10 BEAN1 UBE2NL SEMA3E TMSB4XP4 SDR42E1 FOXR2 TMEM200A S100A11 ACTG1P12 CHCHD2P8 TRAV13-2 MDGA2 ACOT4 PKMP5 TACSTD2 ARHGAP29 RPL13P2 SLC1A1 DERA
BTF3P9 TMEM63C LYPD1 PCDHA2 HMGN2P18 NAP1L1P1 SPATS2L SYT13 GLIS3 LRRN4 GALNT12 REPS2 CAPSL RGS7 TMEM256-PLSCR3 RAB32 UPP1 SYT16 LRRC31 DNAJA1P3 ARFIP2 KRT8P14 LDHAP2 MYLK MOXD1
PRR18 MCU CRABP2 LAMA3 CCDC70 CXCL9 BPIFA2 UBE2SP2 LRRC20 VSTM2L CPA4 ITGB6 PSMA3 MARCHF10 MOB3B KRT18P50 CSF2 IL36R PDLIM1P1 CLDN8 GJB3 CYS1 ADCK1 IL24 BMP3
ZFP57 GPR87 GGACT CA9 CNTN1 IGKV1OR-3 ZNF185 ARL6IP5 SPSB1 ARPC1B TNFRSF9 WNT10A GAPDHP59 TTC9 SEPHS1P4 CLCN4 MAP3K9 ENTPD8 SULT2B1 PLEK2 ADGRF2P SLAMF9 CSF1R DMBT1 ARSJ
TUBA1A KRT8P8 ARSI PCDHA7 SMIM22 ALDH3B2 HRNR SLC16A12 CTSO RBKS NAMPTP1 CTSH RANP1 RPS27P14 SAV1 ECEL1P2 ARMC10P1 TRPM2 IGFBP7 MATN2 UBE2SP1 IFIT1B CHST15 ILDR1 IGBP1P4
SFTPA2 GLP2R TSHZ3 UBL7 UBD CALHM3 DYSF KRT3 CD74 BTG4 RPL18AP16 RPL10AP2 TNC KLK6 PSG3 F13A1 STING1 TENT5B FUT3 SLC16A3 CD200R1L NGB KRT8P18 ADAM19 SRD5A1
SIRPA NACAD HMGN2P17 KCNMA1 CHIA RPL12P27 CCN1 ETS1 ABCC3 ABHD11 CNTNAP3P2 GRIN2D SERBP1P1 SEMA7A LAMB3 RNF7P1 B3GNT7 DLST MYCT1 PLCB2 HNRNPA1P71 USP43 PCDHGA2 WNT5B PMEPA1
PRSS41 RANP6 PPIAL4C OVCA2 PPP1R14C RAB27B RPL17P20 KLHL4 MX2 NALCN MUC1 OAS2 SPNS3 SPOCK2 LDHBP2 LURAP1L KRT18P8 COX6A1P2 HNRNPA1P8 ANXA7 NCEH1 TNFSF11 RPS7P4 CAP1P2 CDV3P1
KCNJ12 PGDP1 HOXC12 CT83 SCEL LIPG DUSP10 HMGA1P1 SLC35F3 ZDHHC4 COL17A1 UBQLN4P1 CSRP3 KRT18P16 POLD4 UBE2NP1 ACTG1P23 SRPX PRPS1 BNC1 CAPN1 CEACAM3 DLGAP3 NLRP2 PSMA6P1
EPHB3 PDGFD LY96 SHC3 FERMT1 KRT8P49 CHRNA9 MAP6 PCDHAC1 LMO1 NDUFC2-KCTD14 NPTXR PSMC1P8 RPSAP11 PDZD11 KLF4 RTF2 CHCHD2P2 PIN4P1 RPL23AP69 ACTG1P16 PCDHB6 CDH3 IVL ARHGEF35
SRMS PAK6 HS3ST2 TMEM265 PLAAT2 FLG NCBP2L KRT18P23 TLX3 RASSF10 RPL7AP25 TRGV7 EHF PHACTR3 EPHA1 KRT8P31 BZW1P1 NDST3 TLE1P1 PRRG2 TRIM16 JUP NUDT14 SERPINB8 KRTAP5-2
RAB19 PHEX RPL12P23 RHOQP3 SNX8 PRR15L PARP4P2 BTF3P15 PTTG1IP P2RY6 KLHDC8A IRF9 EIF3M TRIM29 GKN2 CBLC RNF225 PRSS2 EIF3C MAPK13 PPIAP1 POU2F3 CLIP4 NHLRC1 TMEM154
IRX6 RTL8B SEPTIN7P1 MYL12BP1 LDOC1 KRT18P48 CDKN3 SHISAL1 CD151 RPL7AP66 APBB1 DKK2 PPIA GPR143 IL4I1 EFEMP1 IFI27 PLAT RPS15AP40 ALOXE3 PTGER2 SYNGR4 EYA2 KRT18P20 CFAP184
HNRNPA1P61 CSMD2 MYLKP1 ZNF410 ARL4C C1QL2 TPMTP1 HLA-G PCDHB7 DCLK1 LAMC2 TSPAN8 MT1A COL4A4 GABRQ SNX18 DDX50P2 PLCXD3 ANXA8L1 ILK CSNK2A3 AFAP1L2 HOXD12 FBP1 GRIN2A
ASS1P6 KRT16 SLC9A7 ARHGAP1 CCDC3 SLC39A9 TSPAN4 RPL5P24 SAMD12 GTF2F2P1 VAV1 SLC2A10 CXCL10 WDR25 MT1F ADRA1B IRX2 CXCR5 NUAK2 EIF4A2P3 HMGN2P3 GALNT10 PGAM4 GSTM1 PSMC1
KRT18P18 THAP12P8 CNGA3 CCK THBD PCDHB12 ST13P18 PSG8 PCDHGB7 CTAGE15 FDX1P1 PPDPF KCNJ18 H3P4 FLT3 STEAP3 DRD2 SNX12 ATP6V1D SIRPAP1 RPL35P5 GALNT5 IDS KRT8P5 DRD1
RPS4XP21 PSMC1P2 KLF2 PTGES GOLT1A MYH9 ZNF469 EEF1A1P11 ELK3 SLC34A2 ERICH5 TMEM102 HIF1A TRBV7-3 RPL23AP59 KRT8P23 SOD3 C1QTNF2 GREM1 RNF175 KRTCAP3 PSMD10P3 GBP2 ALK OR10H1
RAB25 HDAC9 CBY2 PITPNM3 ZNF132 MYO1C SPRR2D KCNQ3 LGMNP1 EPHA10 NUDT16L2P SAMD9L TMEM92 HNRNPA3P14 NCAPGP2 TP53I11 SETP12 HLA-C MACC1 TMPRSS11D LINGO2 RWDD2B KIAA1549L DPEP3 EPHA6
IFI16 RASGRP1 TMEM233 ACTBP1 CXCL6 IFI44 SRD5A3 TSTD1 CYSRT1 ECHDC3 SLC67A1-AS MEIS3P2 GALR2 ADCY4 TOX3 PTHLH RPH3AL LCN2 ATL1 RPL9P31 ZNF524 APCDD1L RPL17P22 NKAIN4 CHTF8P1
GOLGA7B THEMIS2 CXCL17 OCIAD2 PICALM PPP1R1C APOBEC3B DPYSL3 RPL7AP56 COL4A1 GALNT3 XRCC6P2 IQCJ-SCHIP1 RPL29P7 SERTAD4 MUC20 RABAC1 BOK CXCL5 ZG16 KCNS3 PRSS44P CKS1BP7 CBX1P4 POPDC3
EEPD1 PKIB ZNF890P HMGN2P6 PLAAT4 GOT2P2 GPR176 TRAF1 SLC25A5P5 CSPG4P5 TIMP4 ACTBP6 RPL13AP20 NSMCE1 MTCO2P16 PRSS8 RPL7AP31 RHBDL2 CNOT6LP1 TJP3 PSENEN ZIK1 KRT8P17 EEF1A1P4 KCND2
ACTG1P15 OVOL1 TP63 CFL2 MESTP1 SPOCK1 FAM231B JSRP1 CCER1 SERPINB5 ACTG1P2 EHD3 HNRNPCP3 FAM187A MT1L GAPDHP64 JPH3 TRIM7 CLDN12 ARMCX2 GYG1P1 KRT87P TRAV18 EIF3LP1 CDCP1
RPS3AP44 HSPB8 METTL27 TMEM238 SPOCD1 NRXN3 LBH RPL31P12 MEGF10 RPS17P5 PKMP2 SF3A3P1 DRC11 BCO1 IFI27L2 SEMA4B NTNG1 HSD17B8 IL23A NPM1P5 KRT18P27 KRT18P28 RPL36AP39 MGLL GYG1P3
STAT4 DIO2 RPS3AP43 SCNN1B TMEM106B NTMT2 CGB3 FAT3 TFPI2 PSPC1P2 PCDHA3 GLS ITGB4 FBXO39 MSNP1 PPP2R2B TPT1P2 MAGEB6 KRT18P19 MX1 TLR2 TFPT HNF1B LGALS9 TAGLN2P1
TRIM6 FAM177A1P1 CNGA4 KPNA7 ITGA2 IGSF9B TMPRSS13 CBLN3 MAL2 HMGB3P6 PRR5-ARHGAP8 OTUB2 FGF19 SLC44A2 DCTN5 DTX2 DMRT3 RPS4XP7 CNTN3 FAM167A RPS18P12 ANXA2P3 MAMLD1 PADI2 SH3BGRL3
IFITM9P RNASE1 FLRT2 TRIM47 KRT8P37 YPEL5 BTBD10 SPRR1B PKP3 PSMC1P9 GNA12 TNFSF10 ZBTB45P2 KLF7P1 PSG5 MKRN2OS PTP4A1P1 SUSD1 SIRPG OCLN SNX19P3 ESX1 IRF6 EPCAM CKS1BP3
ELOVL4 DBNL GNA14 STAP2 RAC1P4 PSMA6 HLA-DRA ADI1 STRA6 IL4R OSMR LHX5 CH25H OCM DNAH3 ACTB HNRNPA1P26 PCDHA12 BEX4 SERPINB12 TPT1P5 KRT19P1 LGALS3BP VWA5A SYT12
GRHL3 WDR45 BTC SYTL1 C1DP1 GCNT1 SLC16A2 PRSS1 GAPDHP14 RPL31P3 SLC22A3 DMRTA2 FGF5 LRRN2 ZSWIM5P2 PSG10P TRIM44 CLCNKB CTNNA1P1 GSKIP AK2P2 FKBP9 TUBB8P8 CIMAP2 PRSS33
TRBV30 FGFBP1 ARPC3P5 PPARD VTCN1 CFL1P2 NRG1 SSPN PCDHGA4 KCTD14 ABLIM2 LMO2 SLC66A1LP PSMC1P7 PSMB9 HMGN1P35 SPTB TCEAL6 FAF2 CLCA3P CNKSR1 THSD7A TRBC1 RPS8P10 EEF1A1P26
NPM1P21 FUNDC2P4 FGD6 HS3ST1 ACSL4 CDC50A SETP6 ABR DNER FEZF1 FXYD3 CA10 TMED10P2 KRT78 RELB CARD6 OR10AC1 FOXD3 CTNND1 CYTH3 CD24 TNRC18P3 PGBD5 HPCAL4 KRT18P1
SLC45A1 HNRNPCP6 MISP NPM1P34 ETV7 KLC3 RPL35P8 CCKBR SLC25A5P6 ARHGAP40 INA CHRDL1 ALOX12B LRRN1 ANKRD22 RARS1 HNRNPUP1 CLIC5 CLTB PCDHA6 NANOS3 GJB2 TMC1 TMEM179 TCP1P1
NLRP10 C7orf57 CTSV DNAJC25-GNG10 KCNK13 CDC42 DDX47 HTR3A SHROOM4 BLOC1S2P1 FCMR RPL5P12 PCDHGB5 HNRNPKP2 PADI3 MDGA1 CTAGE12P RFLNA CAPN2 PJA1 SDSL PAOX AIM2 HNRNPKP4 WNT7B
MARCO PXDN TSEN34 RPL5P23 TGM2 TNIP1 ELMO3 SLC29A3 PRRG4 LTB RPL3P4 ST6GALNAC2 C1orf94 MET XAGE1A UBR7 PRRX2 RPS4XP14 HELZ2 PRSS23 ACTG1P11 INPP5K METRN DDR1 TRIM34
CLCF1 SQOR DOK5 TCEAL3 PSMD4P1 FAM25A CHMP3 CST5 HSH2D PPIAL4E ENTPD3 MMP13 CD300C RPS20P35 HMGB1P37 ADGRG2 ALPP PKP1 SLC9A2 RAB11FIP1 ALS2CL INTS4P2 TBXT KRT8P45 RPS15AP38
ADGRF5P2 TWIST2 SLC39A12 RPL34P33 B3GALNT1 ANKK1 SCNN1A RPS15AP12 ENDOV TNRC18P2 NPPB PROM2 KRT75 EIF4A1P6 BDNF OASL PGK1P2 PCMTD1P3 TUBA4A PDX1 ACTBL2 RSAD2 PDE6B CCZ1 PRDM8
FIBCD1 TINAGL1 LYNX1 CCNHP1 NLRP3P1 ATP2C2 ICA1 CRIP1 HMGB3P31 CCDC85A PPIAP11 FAM174B PPL PCDH20 SFTA3 IFNB1 LUZP2 PON3 FABP6 CCL2 PDCD1LG2 RPSAP5 RPS7P14 TRAV36DV7 HAVCR1
MTHFD1P1 KCNMB4 GRID2IP VGLL1 HSD11B1 AXL COL5A1 CRB3 WFDC2 PIP FHL2 HCN4 GSX2 HMGN2P36 ANXA4 OLFML2A TBX18 ULK4P3 DEFB103B SAA2
